Organism: Mus musculus
Source: Alliance of Genome Resources curated wild-type expression
Aspect: anatomical structure

Genes expressed here (20):
- Bbs7 (Bardet-Biedl syndrome 7): (TS28, RNA in situ) PMID:19539053
- Npm1 (nucleophosmin 1): (TS28, RNA in situ) PMID:12714744
- Cpt1b (carnitine palmitoyltransferase 1b, muscle): (TS28, RT-PCR) PMID:20686180
- Ralgds (ral guanine nucleotide dissociation stimulator): (TS28, immunohistochemistry) PMID:16580637
- Zfp69 (zinc finger protein 69): (TS28, RNA in situ) PMID:19539053
- Sebox (SEBOX homeobox): (TS28, RNA in situ) PMID:10922053
- Sycp2l (synaptonemal complex protein 2-like): (TS28, immunohistochemistry) PMID:26362258
- Rab23 (RAB23, member RAS oncogene family): (TS28, RNA in situ) PMID:19539053
- Folr1 (folate receptor alpha): (TS28, immunohistochemistry) PMID:29034232
- Npm2 (nucleophosmin/nucleoplasmin 2): (TS28, RNA in situ) PMID:12714744; (TS28, immunohistochemistry) PMID:12714744
- Ldhc (lactate dehydrogenase C): (TS28, immunohistochemistry) PMID:16582413
- Elavl2 (ELAV like RNA binding protein 2): (TS28, RNA in situ) PMID:19539053
- Npm3 (nucleoplasmin 3): (TS28, RNA in situ) PMID:12714744
- Slc39a10 (solute carrier family 39 (zinc transporter), member 10): (TS28, RNA in situ) PMID:19539053
- Nlrp14 (NLR family, pyrin domain containing 14): (TS28, immunohistochemistry) PMID:15590904
- Lrrc17 (leucine rich repeat containing 17): (TS28, RNA in situ) PMID:19539053
- Ncoa2 (nuclear receptor coactivator 2): (TS28, RNA in situ) PMID:19539053
- Amfr (autocrine motility factor receptor): (TS28, RNA in situ) PMID:19539053
- Rnf24 (ring finger protein 24): (TS28, RNA in situ) PMID:19539053
- Tgfbr3 (transforming growth factor, beta receptor III): (TS28, RNA in situ) PMID:19539053

Structure: oocyte of tertiary follicle
Identifier: EMAPA:30765
Parent terms: is a oocyte of antral follicle; part of ovary tertiary follicle
